GO term: arsenate ion transmembrane transport
Species: Homo sapiens
Database: Gene Ontology annotations
Description: The process in which arsenate is transported across a membrane.
Identifier: GO:1901684
Parent terms: is a arsenite transport; is a transmembrane transport
Aspect: biological process
Evidence codes: IEA electronic annotation

Genes annotated directly (1):
- SLC34A1 (solute carrier family 34 member 1): involved in, IEA
